PKDCC (protein kinase domain containing, cytoplasmic)
Homo sapiens, KEA3, GTEx.coexp library

Content: genes co-expressed with the kinase across GTEx samples

Co-expressed genes (300):
COL15A1, DMD, PPP1R12B, SYPL2, NFU1, PRKRA, ARMCX1, CAVIN1, PDLIM5, MBNL1-AS1, COPZ2, SMYD4, PRKACA, NEK9, PRKAA2, RASA4, ZCWPW2, MEF2D, LAMB2, FOXO1, ZNF70, PTGES3L, GPC4, SLC7A6, SLC22A3,
PRDM11, PYGO1, A2M-AS1, ADGRD1, NGF, ABCA10, SYNC, PLPP7, PGM1, HMGN3-AS1, CALHM2, ANAPC16, FAM20B, TRIM54, SMAD4, SORBS1, RBMS3, EYA4, CPED1, SGCD, RHBDF1, DHX35, MLIP, CCDC107, MYO1C,
LATS2, POLR3GL, TRDN, MINDY4, DIP2C, BOD1, MAP3K20, LDLRAD2, CTF1, TSHZ3, CZIB, FGFR1, FKBP7, PRXL2C, OPTN, IGFBP6, RBPMS, FILIP1, TGFB1I1, MARVELD1, DUSP3, RAB12, LTBP4, CAND2, LAMA2,
FSTL3, FZD4-DT, HIKESHI, GPN3, EPM2A, FIGN, PCDHB7, ACOT2, MAGI2-AS3, CD151, GLI2, ADSL, TEAD2, RHOQ, ADAMTSL4, TMEM200B, UFSP2, DAG1, ALPK3, PLAC9, VIT, MUS81, ANGPTL1, MYO18B, TMOD1,
FUNDC2, ROCK2, NPR2, TTC28, ACOT9, UBXN2A, SYNPO2, POPDC1, ZNF106, DAPK3, NFE2L1, LINC00924, A4GALT, VCL, DMPK, NFIC, SLC2A4, ADCY9, AMOTL1, PTGIS, SRF, FXYD1, FRMD3, METAP1D, MSRB3,
NEURL1B, ADAMTS9-AS2, KIF7, TTC23, CAPN7, AVEN, KLHL30, AFAP1L1, SLC19A2, TEAD1, PRKAR2A, ESYT2, ITGA7, ARID5B, PDLIM3, ZNF280D, TMEM109, COL4A2, SCARA5, DIAPH2, BNC2, NPR1, HSPB7, ARHGAP10, UBR1,
SLC7A2, CMYA5, WNT9A, REM1, UTP11, MBNL1, UACA, SERPINF1, MAFK, HSPG2, MPDZ, ST3GAL3, SBDS, FERMT2, PCDHB3, PODN, RASA4B, TAF12-DT, LINC00689, EHBP1L1, FYCO1, SLC12A4, EBF2, TCEAL1, SPEG,
NR2F2-AS1, KIF13A, FLII, CAVIN3, POPDC1-AS1, PAIP1, LRCH3, SOS1, MAP7D3, SVIL-AS1, DNAJB6, ART3, STBD1, SGCB, DET1, BNC2-AS1, NEXN, ABCC9, RAD23A, STRN3, CALCOCO2, IMMP2L, DNAJB5, CRTC3, EGFLAM,
ISLR, KANK2, MN1, SCMH1, PCDHB9, RBM24, PRKG1, EOGT, RDH14, TNXB, SMTNL2, GRK5, EIF2B3, C1S, NFATC1, ZBTB8A, ABCA8, GTF2IRD2, NFATC4, SSPN, GTF2IRD2B, SH3BGR, GFOD3P, CHST3, ADSS1,
SYNPO, COX7A1, ANKRD10, ABCA9, FBXL7, PEAR1, PCDHB12, EVC2, PLEKHF1, HSPB2, HSPB8, MITF, RAI2, PDZRN3, TCF7L1, AAMDC, ANGPTL2, SVIL, HSPB6, ASB2, USO1, CFL2, FHL1, DM1-AS, EMILIN1,
SIX5, LRRN4CL, SIVA1, TPM2, FADS3, KANSL3, ANO6, HADH, CSPG4, RRAS, PCDHB15, ARNT, CNBP, STK3, PRDX6, HCG11, CSDE1, TPM1, PABPC4L, EFEMP2, NR2F2, VEZF1, LIMS2, CHCHD3, MOCS1,
TRIP10, DDX19A, SETD7, JPH2, E2F6, FAM234A, MTCP1, RERE, PPP3CC, MAST2, SGCA, PSMA7, HTRA3, TNS2, HIC1, CDC37L1, FBXL12, DCAF6, HYKK, SYDE1, ZNF423, MAF1, FHL3, DIO3OS, HACD1
